Organism: Rattus norvegicus
Source: miEAA, GO Annotations indirect mature

microRNAs (6):
rno-miR-34a-5p, rno-miR-140-5p, rno-miR-93-5p, rno-miR-9a-5p, rno-miR-138-5p, rno-miR-200a-3p

microRNA set: protein destabilization (GO:0031648)
